Organism: Homo sapiens
Source: ChEA3 tissue library, brain
Content: genes co-expressed with the factor in samples of this tissue

Co-expressed genes (300):
VN1R38P, RP11-2A1.1, CDC50CP, RNF133, DELEC1, RP11-114H7.2, RP11-49K24.5, VN1R7P, RPL32P9, RP11-355O1.7, HERC4, EGLN3P1, ZNF33B, PIWIL4, HELQ, ZNF233, CCDC166, AC004854.5, SEPTIN7P1, RP11-759F5.1, AC072052.7, RP3-435K13.1, AC002429.4, MPHOSPH9, COPB1,
KB-288A10.17, IFI44, OR55B1P, KIF20B, SPDYE5, ZFP30, RP11-153M7.3, RP11-588D3.1, ZDHHC17, FGD5, AP000857.2, ARHGAP15, AC103563.4, EXOC8, ATP10B, HNRNPA3P9, RP11-777B9.4, ARL5AP3, RP11-397J20.1, NDUFB4P4, RP11-346M5.1, IGFL2, CYSLTR1, GALR1, TIGD1,
CTD-2554C21.2, AKR1B15, PARP15, AP002414.1, REXO1L1P, EIF4E, ALPK1, SLFN12L, PRELID3BP8, EFCAB5, SPATA6L, TMC2, CFAP69, OTUD6B, POU5F2, ASTN2, MMS22L, NFIB, ULK4, ZC3H11D, ENPP7P6, SULT1C5P, LRRC70, WDR75, CASP5,
FBXO15, LINC02898, CSNK1A1, PATE4, CPN2, EFCAB3, AJAP1, ADH4, KCNE4, PCM1, HAO2, SNX13, RP4-635E18.9, PHIP, PDE6A, SLC7A9, HTRA4, ZNF292, EPPIN, POTEC, ARID2, CEACAM1, AC097523.3, RP5-1000K24.2, TNN,
HTN1, LRP2BP, AC008072.1, COX6CP12, RP11-15B24.5, LCLAT1, CTD-3035D6.1, EYS, NFIA, SCART1, SREK1, NUDT3, AGBL4, PALS1, ARHGAP11A, DDTP1, RP11-545E8.1, TMEM33, BICD1, INSL6, GADL1, FAM13C, LYL1, NPAP1, RP11-749H20.3,
PSAPL1, TP53BP1, OLA1P3, OR10AD1, HTN3, UGGT2, SHISA9, RDH16, FAM25EP, COPS8, UGT1A1, RP11-484L7.2, SSX9P, ASB4, PTCD3, MED17, TMEM182, NPY4R, RP1-138B7.4, BNIP3L, NSMAF, SRSF6, STK31, ZNF649, RP1-179N16.3,
CLN5, ABCA6, ASB3, HSD17B2, NSRP1P1, AL023806.1, TECRL, N4BP2L2, RP11-504P24.3, WNK3, CDK17, ABCA9, NAA25, TCF4, NXNL2, ZNF670-ZNF695, KLRG1, ACSM2B, CFAP54, ZNF624, C1orf56, GFI1B, RP11-453N18.1, GIPR, EFCAB6,
CETN3, RP11-762H8.2, TRIM69, APELA, CCDC125, RPAP2, BMPR1A, KLF8, ACSM2A, FRK, DRC7, ZNF37A, TBC1D8B, ARRDC3, BCL11A, TLK1, FER1L5, NYAP2, LDHAL6CP, KANSL1L, LRRC71, CHRM5, MIPOL1, WDPCP, PKD1L2,
AMD1P4, SERPINA10, CNTN6, CAMSAP2, RRN3P1, MYCBPAP, SULT1B1, HCAR1, KIF27, AL109923.1, FOXG1, POGZ, MORC4, TOGARAM2, TTC23L, PAPOLA, SPDYE15, KCNK6, LHFPL5, ANKRD36C, RP11-568K15.1, RP11-536C10.3, FCRL5, ABCC9, MFSD8,
KYNU, SLC5A1, CCL28, XAF1, CCDC122, ALDH8A1, CDC42BPA, GSG1, ZNF37BP, RGPD5, SPDYE8, RP11-678L1.1, DPYSL2, THUMPD1, OR56A5, LYPLA2P2, KRTAP5-9, MAP3K13, CCT6A3P, TMPRSS4, CEP295, TPH2, AC009060.1, SPDYE11, NR2C1,
FGD4, PGBD2, ARHGAP42, AKAP13, RP11-268I9.1, IYD, SPTLC3, TRA2A, DDIT4L, OPRM1, FLRT2, PCMTD1, TCF23, MOCOS, PLIN5, ACTR6, SPDYE9, RBBP4P1, SYN3, ORC4, AGO3, ZNF518A, AC010547.9, VPS13B, RP11-793H13.12,
INTU, PTBP2, HDAC9, DYNAP, STXBP4, JMJD1C, MTND5P15, LRRTM4, CASP14, TTC27, ATP7A, ZNF471, TTC21B, GPBP1, ZSCAN30, RP11-307A17.2, GBP4, SYT15, AL365202.1, MDM4, B3GALT5, GCSAML, RP11-286N22.8, ICA1L, CYP1A2

Transcription factor: ZNF461 (zinc finger protein 461)
